actomyosin (GO:0042641)
Caenorhabditis elegans, WormEnrichr library GO Cellular Component GeneRIF Predicted zscore

Set type: genes predicted for the term from their co-expression with genes already linked to it

Genes (200):
kin-4, Y41D4B.4, gsox-1, swsn-7, C32D5.10, cmtr-1, ssl-1, Y53F4B.9, tam-1, gex-3, athp-1, pqn-59, Y48G1C.8, pqe-1, sel-5, hcp-1, gls-1, egl-27, C50B6.3, let-418, zyg-9, lat-1, apc-17, ced-3, xpo-1,
dna-2, ZK688.5, F41H10.3, sumv-1, hrde-1, cip-2A, mbk-2, fzr-1, hbl-1, npp-3, npp-10, hmr-1, sup-17, mel-11, ZK809.5, rin-1, ani-1, tim-1, C06B8.7, srgp-1, M01B12.4, mcd-1, atm-1, tlk-1, unc-40,
cdh-4, snrp-200, wdr-20, npp-21, inpp-4B, Y57A10A.31, prp-8, mig-38, mtm-3, swsn-1, let-711, tbc-20, ubr-5, him-1, mrck-1, pod-1, csk-1, attf-3, phf-10, unc-71, pqn-87, scc-3, Y92H12BR.7, let-765, wnk-1,
sax-7, mep-1, sqv-5, taf-6.2, npp-9, pqn-41, mes-4, B0511.12, dpy-28, spk-1, gld-4, dock-11, F13B12.6, noca-1, tag-266, egrh-3, scc-2, M03C11.3, ccr-4, lin-36, ptc-1, ing-3, npp-14, mel-28, lin-13,
tres-1, coh-1, cnt-2, crml-1, par-3, lex-1, rict-1, pis-1, F56C9.10, wee-1.3, rbr-2, R10E4.11, tsct-2, gei-6, M106.2, sop-3, npp-8, picc-1, pqn-20, W09G3.6, cbd-1, nos-3, wve-1, bltp-2, emb-5,
jmjd-2, ztf-20, hmp-2, citk-2, dcap-2, vab-1, tol-1, cnk-1, ced-5, D1044.6, C50F2.2, T24B8.7, trcs-2, sam-10, isw-1, spat-3, ced-9, hsf-1, Y77E11A.7, snf-6, hmp-1, ppm-1.D, sin-3, ten-1, chd-7,
mask-1, rsa-2, hrpr-1, pig-1, let-526, pole-1, arid-1, smc-4, T11G6.5, plx-1, W04A8.6, Y79H2A.3, hrpu-1, pup-2, Y50D7A.8, smc-3, mcm-2, gck-2, dlgr-1, dip-2, rga-4, src-1, sur-2, set-16, cam-1,
icp-1, smc-6, dog-1, efa-6, ama-1, top-2, tmem-131, let-502, grdn-1, trr-1, taf-2, dgk-4, nhl-2, npp-7, depd-5, pdzd-8, rbm-26, sas-1, maco-1, pbrm-1, phac-1, rig-4, cbp-1, apr-1, zfp-1
